# CAK-ERCC2 complex

Organism: Saccharomyces cerevisiae S288C
Source: Gene Ontology annotations
Aspect: cellular component
Evidence codes: IBA biological aspect of ancestor

A protein complex formed by the association of the cyclin-dependent protein kinase activating kinase (CAK) holoenzyme complex with ERCC2.

Genes annotated directly (1):
- TFB3 (TFIIH/NER complex subunit TFB3): part of, IBA

Identifier: GO:0070516
Synonyms: cyclin-dependent protein kinase activating kinase holoenzyme-ERCC2 complex
Parent terms: is a nuclear protein-containing complex
